ACCS (Homo sapiens): relations recorded in curated interaction databases

ACCS interacts with ANLN (BioGRID) [PMID 31586073]; AURKB (BioGRID) [PMID 31586073]; CFTR (IntAct) [PMID 35156780]; DDX39A (BioGRID) [PMID 32393512]; ECT2 (BioGRID) [PMID 31586073]; FBF1 (IntAct/BioGRID) [PMID 16189514, 31515488]; GNPDA1 (IntAct/BioGRID) [PMID 28514442, 33961781]; HNF4A (BIND) [PMID 14988562]; KIF23 (BioGRID) [PMID 31586073]; UQCRB (IntAct/BioGRID) [PMID 25416956].